Organism: Drosophila melanogaster
Source: Gene Ontology annotations
Aspect: cellular component
Evidence codes: NAS non-traceable author statement

Genes annotated directly (3):
- cuff (cutoff): part of, NAS PMID:24906153
- del (deadlock): part of, NAS PMID:24906153
- rhi (rhino): part of, NAS PMID:24906153

GO term: Rhino-Deadlock-Cutoff Complex
Protein complex found in Drosophila consisting of the gene products of cuff, del and rhi. It regulates the licensing of transcription of dual-strand PIWI interacting RNA (piRNA) source loci by binding to dual-strand-cluster chromatin, probably via the H3K9me3-binding activity of Rhi. Rhi binding brings the putative termination cofactor Cuff in close proximity to the nascent piRNA precursor transcript which it appears to protect from degradation.
Identifier: GO:1990469
Synonyms: RDC complex; rhi-del-cuff complex
Parent terms: is a nuclear protein-containing complex; is a PET complex; part of germ cell nucleus
